Structure: forelimb interphalangeal joint
Species: Mus musculus
Database: Alliance of Genome Resources curated wild-type expression
Identifier: EMAPA:36336
Parent terms: is a hand joint; is a interphalangeal joint; part of forelimb digit
Child terms with annotated genes: forelimb digit 2 interphalangeal joint (1); forelimb proximal interphalangeal joint (1); forelimb distal interphalangeal joint (2)
Aspect: anatomical structure

Genes expressed here (18):
- 9530018H14Rik (RIKEN cDNA 9530018H14 gene): (TS21, RNA in situ) PMID:26633036
- Bmp2 (bone morphogenetic protein 2): (TS22, RNA in situ) PMID:15342482
- Cdon (cell adhesion associated, oncogene regulated): (TS22, knock-in reporter) PMID:36265686
- Cyp26b1 (cytochrome P450, family 26, subfamily b, polypeptide 1): (TS23, RNA in situ) PMID:22019272
- Gdf5 (growth differentiation factor 5): (TS21, RNA in situ) PMID:10631182; (TS23, RNA in situ) PMID:22019272; 4 more
- Glis1 (GLIS family zinc finger 1): (TS22, RNA in situ) PMID:12042312
- Hoxa13 (homeobox A13): (TS22, RNA in situ) PMID:15342482
- Igf1r (insulin-like growth factor I receptor): (TS21, RNA in situ) PMID:9685224
- Igfbp3 (insulin-like growth factor binding protein 3): (TS22, RNA in situ) PMID:9685224
- Irx1 (Iroquois homeobox 1): (TS22, RNA in situ) PMID:11520674; (TS21, RNA in situ) PMID:11520674
- Irx2 (Iroquois homeobox 2): (TS21, RNA in situ) PMID:11520674; (TS22, RNA in situ) PMID:11520674
- Kmt2c (lysine (K)-specific methyltransferase 2C): (TS22, RNA in situ) PMID:16459028; (TS21, RNA in situ) PMID:16459028
- Robo1 (roundabout guidance receptor 1): (TS23, RNA in situ) PMID:33347679; (TS22, RNA in situ) PMID:33347679
- Robo2 (roundabout guidance receptor 2): (TS23, RNA in situ) PMID:33347679; (TS22, RNA in situ) PMID:33347679
- Scx (scleraxis scleraxis bHLH transcription factor): (TS23, RNA in situ) PMID:33347679
- Sox9 (SRY (sex determining region Y)-box 9): (TS21, RNA in situ) PMID:10631182
- Stc1 (stanniocalcin 1): (TS26, RNA in situ) PMID:11691643
- Trps1 (transcriptional repressor GATA binding 1): (TS23, immunohistochemistry) PMID:18363966

Further genes annotated to more specific terms (1):
Slit3
